Organism: Homo sapiens
Source: LncTarD

Positively regulated targets (1):
- OLA1P2 (OLA1 pseudogene 2): Cancer, transcriptional regulation, tumor-suppressive function(+); PMID 26898989

Regulator (lncRNA or gene): FOXD3 (forkhead box D3)
